Set: PMC6467965 F2
Species: Homo sapiens
Database: Enrichr library PFOCR Pathways 2023
Study: PMC6467965
Set type: genes read from a pathway figure of a published paper
Resource: https://pfocr.wikipathways.org/

Genes (9):
- CD46 (CD46 molecule)
- CD59B
- CD55 (CD55 molecule (Cromer blood group))
- C3 (complement C3)
- RIPK3 (receptor interacting serine/threonine kinase 3)
- CD59 (CD59 molecule (CD59 blood group))
- MLKL (mixed lineage kinase domain like pseudokinase)
- CD55B
- BID (BH3 interacting domain death agonist)
